Organism: Homo sapiens
Source: DisGeNET, all sources
Class: Neoplastic Process

Score below 0.1, mostly text-mined (14):
- BRAF (B-Raf proto-oncogene, serine/threonine kinase)
- PTPRK (protein tyrosine phosphatase receptor type K)
- RSPO3 (R-spondin 3)
- EPHB2 (EPH receptor B2)
- EIF3E (eukaryotic translation initiation factor 3 subunit E)
- KRAS (KRas proto-oncogene, GTPase)
- PTCH1 (patched 1)
- TERT (telomerase reverse transcriptase)
- TP53 (tumor protein p53)
- PIEZO1 (piezo type mechanosensitive ion channel component 1 (Er blood group))
- RNF43 (ring finger protein 43)
- RSPO1 (R-spondin 1)
- RSPO2 (R-spondin 2)
- XRCC6P5 (X-ray repair cross complementing 6 pseudogene 5)

Disease: Colorectal Traditional Serrated Adenoma
UMLS: C1333116
